Organism: Homo sapiens
Source: Harmonizome dataset NURSA Protein Complexes
Set type: protein complex
Association: protein-protein complex associations by identification of protein in complex recovered using IP-MS
Measurement: protein complex by immuno-precipitation followed by mass spectrometry

Genes (631):
RBM39, FLNC, MED1, SYMPK, ANKRD62, LASP1, PRPF4, SEPTIN9, ALDOA, HNRNPF, ANKFY1, ECPAS, IRF2BP2, PABPC4, EIF4A2, API5, USP5, PRDX4, HNRNPA3, RANBP2, PDCD11, SNRPB, CTTN, RNF40, EIF2S1,
MYH9, SMC1A, RTCB, DDX20, MRE11, RPL9, XRCC6, U2AF2, SPAG9, EZR, INTS4, DYNC1H1, TBL1XR1, HNRNPDL, TBL1Y, EEF2, TUBA1B, ALYREF, RPL6, DDX24, G3BP1, SPTAN1, CHTOP, RRM2, PCBP2,
HSP90AB1, RCC2, CDK11B, PSMB5, SND1, MSH6, DDX17, HNRNPA0, MTHFD1, DYNC1I2, EIF2B4, LIMK1, RBM25, CSTF3, MCM3, PDCD6IP, NELFB, PSMA6, EIF4G1, FUBP1, DEK, EBNA1BP2, ELP1, ATP5F1A, CNOT1,
XPO1, RPLP1, RPS4X, YWHAB, FOSL2, MTREX, TOP1MT, SF3B3, HNRNPH1, MCM5, FUS, NOP2, IRF2BP1, RBM15, PRDX6, VCP, DDX42, ERCC5, MSN, SFPQ, KPNA1, PABPC3, NUCLEOLIN, PRRC2C, RFC3,
EIF4A1, HNRNPAB, KRI1, PGK1, EP400, IPO8, H1-3, SNRPF, SNRPE, CDK2, PRKDC, MAGED2, MAD1L1, TUBB6, TUBA3E, THOC2, SKIC8, UTP20, SAMHD1, URB2, HSPB1, PUM1, EIF3A, CLASP2, TCP1,
GANAB, H2AC15, VPS35, EXOSC9, CSE1L, TTC33, SF3B2, EXOSC2, HCFC1, SNRPA1, XAB2, SETD1A, RFC1, IQGAP1, SMARCA2, PRPF8, JUP, ACTN4, NONO, RPS7, FASN, KPNA6, RAN, ARID1B, RFC2,
POLR1B, CEP128, DDX18, KARS1, SMARCC1, THRAP3, TBL3, NOP9, POLR1G, DNAJC7, PAF1, DDX51, HNRNPA1, PNISR, TOP1, H2BC17, TARDBP, H1-2, PSMC1, CDK12, ACTBL2, RPRD2, FNBP4, PSMC2, ARCN1,
RACGAP1, WDR82, DKC1, ACLY, MCM6, LDHC, NOP58, NACA, NUSAP1, DSP, CDC73, BAIAP2L1, ENO1, SF3A3, ELAVL1, CCT4, GOT2, EIF3B, GAPDH, SNRNP40, ILF2, ADAR, USO1, DDX21, SNRPD2,
BUB3, LGALS3, BRAT1, RSRC2, EEF1D, POLR2A, CYP24A1, XRCC1, RBBP5, BPTF, PRPF3, TUBA4A, HEXIM1, NHP2, PDIA3, PRKCSH, PLS3, RPS9, PSME3, IPO5, RPL7, CPSF6, EEF1A1, C1orf35, RPS8,
PPP1R10, PSMD2, PNN, ZBTB2, COPG2, DHX33, SART1, AP1B1, HNRNPM, CHD3, DDX47, PKM, SNW1, FLNA, RPLP0, RPS6, CCT7, KIF23, H1-10, NQO2, SRP68, HNRNPD, STAG2, AHNAK, CDC5L,
MAT2A, HNRNPU, CSTF2, DYNC2H1, NXF1, PRPF40A, PTPN23, ACIN1, PCBP1, SMCHD1, KNOP1, HSPD1, RARS1, TMPO, ZNF207, SF3A1, EIF4A3, KDM5C, CCT6A, TOP2B, SUPT6H, MYH11, SERPINH1, SNRNP70, PRPS1,
SMC2, USP9X, ISG20L2, SV2A, POLR2E, RPL10A, ARHGEF2, SHPRH, HNRNPK, PWP2, CDK17, HSPA9, RPL8, PTBP1, DDX46, RPSA, GPR156, NSUN2, CAND1, USP39, PSMA2, KPNA2, WDR36, VASP, DDB1,
FLII, TFG, HSPA6, HNRNPR, ABCF1, HNRNPL, PAICS, PSMA3, TANC2, SEPTIN7, PARP1, EPRS1, BAZ1A, MATR3, SMARCE1, EXOSC10, U2AF1, YY1, NUMA1, UPF1, INTS14, PDIA6, RBBP6, WDR3, SRSF3,
DDX50, DRG1, LRRC1, TUBB4B, GNL3L, ACTL6A, ANLN, PHF8, DMAP1, EIF3I, EFTUD2, CCT8, SPTBN1, CSRP1, LARP7, ZC3H4, RFC5, SCAF8, DHX15, OAS3, EFCAB6, SET, KPNB1, ANXA2, PARK7,
HNRNPC, NOP10, CORO1C, HSPA8, POLR2H, GAR1, EIF4B, PRIM2, TRIM25, YBX1, SRP14, ZNF385A, CCAR1, RAD50, EIF3H, ARID2, RPL14, RBM14, PRMT5, PDS5A, GTF2I, RBMX, EXOSC6, PSMC6, DDX1,
HSPA5, CSNK2B, NPM1, WDR5, CXXC1, MARS1, SNRPD1, SPTY2D1, ANAPC7, TIAL1, PRPF19, NAP1L1, RUVBL1, ASH2L, SPOUT1, PBRM1, CPS1, GCN1, DUOX1, BLM, CHD8, PSMA8, CHD5, BRD7, MDH2,
INTS1, SMC3, MCM7, MTA2, TCOF1, DDX19A, PPP1R12A, HRNR, TRIM28, SYNCRIP, EIF3L, RPS2, RPL18, EEF1A2, SEPTIN2, POLR1D, IMPDH2, FANCI, GPATCH4, NOP56, PSMB3, RBBP7, IPO7, XRCC5, HSPA1B,
EIF2A, POLR1C, TCERG1, DPF2, CFAP20, RIF1, TUBA1A, RPS27A, SMC4, OGT, DNAJC9, EEF1B2P3, EIF5B, C12orf43, CCT3, HEATR1, YWHAZ, DDX52, MYBBP1A, RPL7A, APEX1, RUVBL2, HSP90B1, RPA1, CHD4,
WRNIP1, TRIP12, EMG1, ACTG1, CPSF7, CCT5, BZW1, ACTA2, SS18, GATAD2B, USP7, RPL4, PRDX1, TOX3, IRF2BPL, MCM4, TLN1, STAT3, CAPG, LMO7, TUBA3C, ACTC1, U2SURP, RRP1B, ECT2,
GPI, HDAC1, HNRNPA2B1, ISY1, POLR3C, ENO2, PLK1, KIF4A, GPN1, BCL7A, LMNA, CLTC, SF3B4, MSH2, POLDIP3, THOC6, SRRM1, RPL13, SNRNP200, SMARCA4, HSP90AA1, VIRMA, CCT2, PHGDH, RBM28,
RANGAP1, H2BC10, IFI16, CCAR2, SNRPB2, EXOC4, COPB2, NOLC1, PSMD6, ATRX, DYNC1LI2, TPI1, ACTB, PUF60, BRIX1, CREBBP, UBR5, SARNP, TPR, UBTF, ASXL1, GPATCH8, CD2BP2, RPSAP47, MDC1,
MKI67, KHSRP, CAD, UBA1, TSLIG3A, DHX9, UTP18, HSPA4, KDM1A, SMARCD1, ANXA1, TAGLN2, CARM1, SART3, ARID1A, TUBB, GPKOW, RPS14, FLNB, P4HB, RAVER1, DDX5, PSMC5, COIL, NPEPPS,
PSMB1, DNMT1, G3BP2, CHAF1B, AQR, CDC23, TUBB2A, ASCC3, CALD1, SMARCB1, CLNS1A, SF1, PDXDC1, ZYX, HK2, HSPA1L, TUBB3, LUC7L3, CSNK2A2, FBL, SMARCC2, NCOA5, POLD1, PICALM, RDX,
NAT10, NIBAN2, IPO4, POLR3A, TARS1, LDHB, SMARCD2, DYNLL2, RTRAF, PRMT1, PCMT1, RFC4, LDHA, DDX3X, COPA, PRPF31, NMT1, LSM2, SSRP1, CSNK2A1, FIP1L1, COPB1, RPL5, TFCP2, DIDO1,
NUDT21, EEF1G, ZC3H13, POLR1A, WTAP, RPL19, SRRM2, SUPT16H, TOP2A, CLASP1, PSMD3, SCAF1, PDIA4, H2AC8, PFKL, SNRPA, B3GLCT, AP2B1, RPL15, FUBP3, MMS19, PHF6, COPG1, TP53BP1, BAG6,
TKT, RPRD1B, SMARCD3, RRP12, SF3B1, SRSF11

Gene list: BL1739 (CARM1)
